MYB33 (AT5G06100) (part 1 of 5)
Arabidopsis thaliana, AGRIS AtRegNet

DAP-seq targets, PMID 27203113 (14073):
AT1G22160, AT1G52270, ARP6, MIR164b, DET3, AT3G61500, AT2G40620, AT4G05430, AT3G22250, CIP4, AT5G60530, AT4G08053, MPK4, APTX, AT3G55840, AP3, ARA-2, AT4G06750, AT4G34480, PUB39, AT5G28880, ABCB27, AT2G33630, pBRP2, AT3G16800,
AT3G60110, AT5G48350, AT1G25240, AT4G35270, RABH1e, AT4G09660, UXS5, AT2G30362, TOM40, AT3G19530, AT2G42670, IPT1, AT1G71866, AT4G14270, AT3G23085, AT4G00300, AT4G16460, YAO, AT2G24330, AT1G48060, AT1G09040, PID, AT4G08091, DPA, AT1G60130,
TPR8, AT3G43833, MAKR4, AT5G21070, AT5G40810, FAB1A, AT2G27260, AT4G10130, HSFA1D, AT3G18240, AT1G25370, PSBP-2, AT3G31005, AT4G32970, AT4G13330, CYCJ18, ABCB24, ABCG14, AT3G50400, CKX2, AT5G01760, SLP2, AT1G20640, WIP2, AT4G31615,
AT2G01755, XLG3, AGL82, AT3G22180, AT2G02780, AT1G12380, AT1G07476, AT5G23155, AT1G48040, MEB2, AT3G26730, AT5G07760, AT3G57490, DIN10, ACR7, AT5G44440, AT1G18180, GASA6, AT5G14560, SUC1, ULP1D, AT1G74910, RPS5, AT3G21670, CSN5B,
SKOR, AT2G46600, AT4G36590, AT5G48775, PDIL5-2, AT5G44230, AT3G43431, AT3G27100, eIF6B, DER1, AT5G63020, NOI, TRM27, MRL1, AT4G27657, DET1, AT3G22810, AT2G05110, AT4G17670, GATA3, AT1G23052, AT3G45080, AT2G45406, AT1G71070, AT3G53294,
PUR4, ACC2, AT1G68238, ATE2, AT1G06790, AT4G32530, AT5G01990, OHP2, XTH29, AT2G16190, AT2G37050, DYL1, AT1G16630, AT4G27652, AT3G45070, AT5G39581, MSR1, KAC1, CYP71B24, AT5G07800, MYB39, AT2G24600, AT1G30280, AT4G18030, AT3G12840,
MIR173, AT2G20597, CLPP4, MRH1, AT4G04392, AT5G10525, ABCE3, AT3G12180, UBC4, THY-1, AT5G10320, AT1G78020, MBP2, AT1G65560, AOP1, AT1G66870, NRPB7, DRG1, VFB3, AT3G11402, SOS2, AT3G23870, COBL8, CRK18, AT2G31370,
MORF4, AT5G40405, AT1G04300, AT1G35612, AT2G17110, AT5G24220, AT1G34770, AT5G14440, AT4G10603, SAG101, GUS3, AT1G36050, AT1G66100, JP630, CRK7, AO1, AT3G18260, AT1G01270, AT1G69210, AT1G24657, DEG1, AT5G08310, AT3G23650, AT2G16367, PGL4,
NDL1, ZW9, PSRP6, AT5G02540, TLP18.3, AT3G20730, BARS1, 4CL1, RGS1, AT1G54440, AT4G13150, CLE45, AT4G07790, WRKY59, AT3G09060, UPL7, PGGT-I, AT5G01390, AT3G47110, WRKY10, BZIP9, UMAMIT34, AT5G46990, AT1G42430, AT1G23240,
AT3G05260, AT3G17100, AT4G30330, AT4G28780, AT1G33500, AT3G52470, AT4G25635, FOLB3, AT3G49630, AT2G15300, MES5, PEX5, GlcNAc1pUT1, HCC1, AT2G46060, AT1G44094, RBOHD, AT2G32910, AT1G50954, AT1G67035, AT2G24960, PSAD-1, WRKY15, AT2G13190, AT2G02370,
BCCP2, AT3G50800, SUVH7, BIN4, AT2G16080, AT4G24610, AT1G65920, AT1G66420, AT5G67050, SGR5, MIR159a, AT1G04770, FIE, AT3G47840, SIGF, AT1G55175, AT2G45120, AT4G22760, AT1G76878, RHC2A, FRS7, bZIP, AT5G02970, AT1G65110, AT2G13420,
AT2G05910, AT3G25600, AT4G08107, LIL3:1, AT3G60940, WAK4, AT3G29120, AT5G19120, AT3G26539, AT2G44995, AGD11, ABCG40, AT3G24680, AT1G10900, AT1G52670, MLP43, AT3G19025, AT5G15740, AT1G27180, AT5G58120, AT4G21213, AT5G35348, AT2G29340, AT2G17020, AT1G80630,
AT4G08033, AT1G68570, AT3G59695, CDPK19, AT1G72530, P5CS1, AT1G30320, SMC3, AT1G52660, WLIM2a, AT2G30680, AT4G27390, IAA2, AT3G30212, AT3G11673, AT1G55625, CYP735A1, AHP4, ORP1A, AT1G09280, WDR5b, SCPL13, ADA2B, AT4G19980, AT3G29075,
LOG9, AT3G22030, UNE15, ATX1, TPS10, SCAB1, AT5G19257, QUA3, AT5G03495, AT1G54790, AT3G23930, SAC52, AT2G14910, AT1G64360, SRO2, MEMB12, AT3G26040, AT5G57200, LAX2, AT1G43415, AT2G20110, TAF14, FDM1, AT1G72416, DPE2,
AT4G08650, HMG1, AT3G05675, AT5G38460, TH9, AT2G12461, AT1G61240, AT4G31250, AT2G43240, AT5G28637, AT2G04930, AT5G40275, AT2G37585, AT3G22920, COL4, AT3G49790, AT3G43590, AT2G01820, AT1G33530, AT5G50340, AT3G48540, SDN1, CEP2, AT2G16790, AT1G10660,
GLDH, AT5G21080, AT5G42770, AT1G62950, AT4G32110, AT1G16770, G6PD1, AT5G62420, AT2G16750, AT3G27290, AT5G05180, AT1G28640, AT5G47435, GRL, AT5G21050, GTL1, KCS3, AT3G26820, ASF1B, AT3G59440, SUT2, JAZ3, AT1G78040, AT3G59020, AT1G53935,
AT5G53750, AT5G60966, AT3G04170, EMB2766, AT3G45180, AT5G17160, AT4G10270, AT2G24130, NDPK2, AT4G15030, AT2G23860, AT5G63150, AT3G26340, AT3G51690, AT3G13686, AT1G65130, ABCG29, AT3G55590, ARI16, AT4G30650, AT2G25890, AT3G06130, RPF2, AIR9, AT1G77800,
FBR12, CYCD2;1, RIP2, AT4G20350, FZL, AT5G08391, ACO1, AT2G13150, AT2G04700, AFB2, CYTC6A, UMAMIT7, AT3G26590, AT4G08110, AT3G04990, AT5G04860, AT2G15270, OMT1, AT1G14570, AT1G69860, UVH3, PSAT1, AT5G48420, AT1G02660, AT2G19650,
DOG1, AT3G02190, CARAB-AK-LYS, AT2G31670, AT5G09760, AT4G31960, AT1G73940, AT5G61750, SAY1, PG2, LUL3, AT3G56520, AT5G04460, AT1G32740, HB40, AT1G58070, AT5G46871, AT5G60070, SPPL3, SSP5, AT5G66052, AT5G04440, KOM, NPR1, AT4G34300,
AT5G48900, AT3G31422, PDE337, AT4G20390, RS41, TRFL3, AT3G24390, VIN3, AT4G02300, AT5G01365, COAD, AT1G17345, ASPG1, AT4G18570, AT3G03500, TBL38, AT1G21475, STH, CYS2, AT5G25590, AT1G34160, DEX1, AT4G26710, EXO70C1, BS1,
RPN8A, AT5G37240, UBC20, AT3G49540, AT5G15948, AT2G37160, AT3G28640, PHB2, AT2G43850, AT2G11150, MSS1, LTP6, GH9A1, AT5G16880, AT1G20110, AT1G11730, PCAP1, AT1G05640, AT5G19430, AT4G08330, PnsB5, AT3G19515, AT2G24930, PUM7, RHS12,
AT1G65020, CYP94B2, AT3G29152, AT3G04640, MIPS1, IAA9, WRKY21, AT3G26950, ABCB15, AT1G08910, ATSYTF, AVA-P1, GRXS13, RGF9, RAP2.11, AT3G22968, AT5G27120, AT5G44900, MAPKKK17, MUG1, AT4G20325, DEG6, AT1G20460, AT1G63070, AT5G57230,
AT1G11770, AT3G44325, AT3G59460, AT1G65365, NIP2;1, AT1G15030, AT5G28642, CYCB3;1, AT4G19650, AT1G07520, AT3G49190, ATCSLB05, AT4G24652, CLPP5, AT2G20410, AT5G56190, HXK1, AT1G09890, ROPGEF13, LDL3, AT1G03440, ATHXK4, AT2G45910, ATSRL1, ECT8,
AT2G37910, AT3G24460, AT2G14500, AT5G28900, AT2G14843, AT5G48110, AT4G08510, AT2G03550, AT3G61300, AT4G39380, AT1G43140, AT5G08660, AT5G49050, AT1G27285, AT3G43270, VHA-A, AT4G05550, AT5G40270, CAD1, TT8, AT5G09430, MIR823, ATB' ALPHA, CRK31, AT1G36795,
PAP25, AT1G43030, AT5G40340, TPS21, HUB2, AT1G05790, AT5G10740, AT3G60340, AT5G42655, AIR3, AT3G13940, AT5G58950, AT1G31540, SPL9, PPCK2, AT3G52800, AT5G53730, MINE1, CPN60B, KTF1, AT1G18560, AT5G10160, AT1G61420, AT5G02530, ABO3,
RAD50, ACBP6, PEX14, AT3G02930, AT1G11800, AT2G39260, AT1G59725, AAK6, FRO8, PAB7, AT3G62422, NPC3, NDPK1, AT5G44574, AT5G39030, AT2G28540, BST1, RBP-DR1, AT1G05040, AT4G08830, AT2G33855, AT5G37740, AT5G44490, LHCB4.2, AT3G03930,
AT4G11860, KRP2, ISA3, MYB11, RPA32B, AT1G77270, LARP1b, VPS25, AT4G27280, PROT1, AT1G06590, MYB51, AT1G10650, AT3G22690, AT3G32035, AT5G64572, AT2G23230, GRF1, MIR161, AT2G48060, AT5G24600, TED3, AT5G13770, AT4G29260, AT5G50140,
AT1G75800, AT5G27530, AT1G16080, AT3G32930, CLE27, AT1G76870, PTL, AT3G62570, AT4G28260, CRK, AT1G20380, AT5G66670, AT5G22840, AT3G16415, WRKY29, AT4G08264, AT1G56270, AT5G51845, AGP5, AT3G12130, AT2G27228, AT3G15300, AT3G53402, EB1C, AT5G02440,
AT5G44720, AT4G12100, XIG, EMB2795, PEP, AT2G23530, AT5G17850, GEX3, LCR48, ALP, AT3G26805, AT4G10940, EMB3135, SADHU1-2, AT2G13142, AT1G74070, AST91, AT1G26170, AT3G10720, SGR4, AT5G41109, AT2G44360, AT4G08874, AT1G68660, AT3G58340,
AT2G32788, AT1G58400, AT3G48710, AT2G40310, AT4G36980, AT1G61620, AT1G56030, AT2G02050, AT3G07425, ICK5, AT2G28980, FKBP53, WRKY20, AT1G52420, PLC8, CLC2, MOT1, AT1G45015, AT1G31319, AT5G58990, AT4G39361, HEME1, AT5G09280, CYP71B6, AT2G31820,
ROPGEF2, AT5G40830, AT4G17790, FRA1, GPAT2, MK, AT5G37840, AT2G26130, NSP2, CYP76C3, AT5G51580, MIR779, AT2G40720, AT5G28000, AT4G02220, AT3G26930, AT2G38980, AT1G30820, AT3G55672, SIGC, AARE, emb2410, AT4G16355, AT1G34480, AT5G02230,
VRN1, AT2G04046, AT3G49925, AT3G42803, MLO9, TCP-1, AT2G13960, A/N-InvF, AT3G50030, AT4G22592, AT4G34930, AT5G59790, TRX2, PGAZAT, BFT, CHX21, AT1G47930, AT2G13363, AT1G61770, RUP2, GCL1, AT5G35526, IAA8, AT5G48210, SGF29b,
AT3G13594, CID7, AT5G08460, AT3G30460, AT5G66790, AT4G01860, AT1G77010, AT3G43158, AT1G35220, AT1G55690, AT1G53060, AT5G10130, BBD1, MAPKKK18, bZIP5, AT1G03820, AT3G22057, AT3G59890, SUB1, BNQ3, AT4G11100, AT1G64385, AT1G04650, VHA-A3, AT4G36970,
GSO1, AT1G49015, AT5G63940, AT4G27900, AT4G17718, ERD7, MYB57, AT5G12950, AAPT1, AT4G32950, AT5G49665, Tic22-III, sks5, IRX12, AOC1, AT5G39450, AT3G15160, AT2G36560, GONST1, HTH, NAT12, HCS1, PTAC12, AT5G17900, AT2G30530,
CCS, ACLB-2, AT5G65620, AT3G28900, AT3G60050, AT4G09630, ROH1, AT3G50200, AT1G17780, AT3G28220, AT1G69070, ACR9, AT4G23490, AT1G36942, AT2G44410, AT1G56605, AT3G47910, RHON1, cPT4, AT2G24320, AT5G12043, AT4G35720, AT2G15760, AT2G18115, DRH1,
PRK2A, AT1G54290, NRPD1A, AT3G60680, AT5G33250, TRFL1, AT5G28287, SPA3, AT3G03852, PPD1, AT3G22160, AT3G25545, AT1G17910, CTL2, AT5G09345, AT5G61340, NF-YB13, WAVE2, RHC1A, AT3G25630, PEX10, AT3G24210, AT3G07270, AIP2, AT1G64628,
AT3G17890, AT5G12400, ETC1, ECT7, HSFA2, GLN1;5, DPMS2, AT3G59923, WAKL4, PHYB, AT3G56130, AT3G08600, PUB45, AT3G24640, AT1G64583, AT3G56275, HSFA7A, AT3G47630, AT5G08300, LIG6, AT1G54120, AT1G49370, AT2G28510, AT2G23067, AT2G02620,
AMY2, AT1G12960, RGF3, AT3G05570, TPR9, AT3G22540, AT1G20060, FRU, AT1G77932, AT3G18560, TCP9, AT1G09190, AT4G05160, AT1G54730, AT4G01920, AT3G28880, AT1G06690, AT2G21430, GFAT, WRKY25, ZFHD1, AT5G36100, TIM9, YCF37, AT2G19220,
AT3G23760, AT2G06930, AT5G50310, AT1G42460, NF-YC3, AT2G33520, AT5G66890, UFO, AT1G62270, AT2G36730, EXPA6, CCB4, AT5G35575, PME31, CIPK4, scpl2, AT3G50990, AT5G15420, HCA2, AT5G42190, AT1G75640, AT2G27775, CNGC1, AT5G51930, CNGC7,
SD2-5, AT4G12545, GLYR1, GMII, AT5G36240, AT1G36320, CYP709B1, AT3G04330, AT5G04480, AT1G13360, AGL79, TGA10, RKF1, ADC1, CUL3B, AT2G02160, AT4G30620, AT4G05090, AT3G22620, PGN, AT4G22390, AT1G14890, AT4G01490, VSR1, PQL3,
AT1G06149, AT4G31880, OFP11, IDL1, RPSAb, SRO3, AT1G69900, AT5G14770, PI-4KBETA1, AT4G00780, AT5G46020, AT1G61050, AT5G22400, AT5G28065, AT1G68470, AT3G62280, XBAT34, AT3G61260, AT1G61160, NAM, AT2G04830, OBF5, XYL4, AAE1, AT2G01920,
UMAMIT46, AT5G07322, AT4G35731, MBD6, AT3G26050, AT2G46220, COAB, GPRI1, MIR832, AT4G26980, REN1, NUDX19, AT2G26050, AT5G44990, MYB58, ATPD, AT2G35850, AT2G42450, BR6OX1, AT4G10170, MAP65-4, AT1G49450, AT4G08878, AT3G29787, AT1G21950,
AT1G05650, AT1G75730, AT2G19260, AT2G13840, GRP18, AT3G15800, ABCI16, AT1G52620, AT4G08370, MRD1, AT5G10410, ISI1, AT5G19930, AT5G65660, AT5G17780, AT5G63941, AT3G06830, AT4G21880, AT3G43240, FP3, AT1G79010, MYB116, AT1G33180, AT5G11010, TBL27,
BPS2, AT2G45850, AT3G12970, DMR6, AT2G45780, RFC1, AT1G30350, AT1G21864, AT4G07950, AT5G39470, AT1G28350, AT4G30910, AT2G06822, RAP2.6, WOX4, AT2G37950, MYB7, AT1G67600, AT5G61345, AT1G13460, AT5G27880, AT3G53380, AT4G12150, AT5G19580, AT1G52610,
AGL54, AT3G05640, AT3G28830, AT5G58784, AT5G03370, HXK3, SPL2, BGLU28, AT5G26015, PGSIP8, AT1G66310, AT5G17350, AT1G25520, CCD8, VSR5, AT1G72430, PSBO2, AT2G33830, AT3G29156, RAP2.2, NRT1.1, AT5G26810, AT5G59470, AT5G47900, AT4G04077,
ATL15, RABA1e, GAPB, NPGR1, ABCB9, RIC7, AT3G46050, ASPGB1, TSB2, AT5G03060, AT3G24120, AT1G62970, MYB3R-3, AT4G28670, AT3G51090, AT1G66530, MYB17, AT1G35180, AT1G51380, RLP16, AT3G31365, AT4G18975, AT5G16090, AT2G46535, AT3G01710,
AT5G25400, AT3G27210, AT5G34829, ANAC026, AT1G76280, AT2G13990, PGDH, LCR12, KCS19, AT5G61970, AT5G04730, AT5G53340, AT2G02170, CYP705A13, AT2G42420, AT4G16465, AAR3, MPK20, AT4G18970, AT5G28463, NPU, MIA40, BHLH100, ERF3, AT5G07860,
RIP5, AT5G25100, LACS9, FLA12, DOF1, AT3G32043, AT4G35530, MSRB7, DCF, AT3G48235, ATOBGM, AT2G38410, AT2G19400, AT3G15610, EMB2001, AT2G13760, AMT1;5, AT3G23480, AT3G51050, AT5G49040, AT5G26740, TMO6, AT4G03420, AT1G18830, PDF2.5,
AT5G16350, UPL6, AT3G46300, AT1G15640, AT2G05040, GTE3, NUDX25, AT2G28105, TET13, UMAMIT45, OTP43, BEL1, AT2G31730, AT1G13470, AT3G50860, SUR1, AT1G53625, WIT1, AT1G21540, AT5G02090, ENODL18, AT4G05360, AT5G54820, AT1G43010, LAC10,
PDLP3, AT2G42960, AT3G22560, AT2G28605, SPP1, AT1G11380, AT4G02140, ARPC3, CYP71B4, ACA2, AT2G12770, TBL34, ABI4, AT2G46915, AT4G18630, SDG11, CYP71B5, AT3G05440, TOC34, THO2, AT2G47280, AT1G77655, GAMT2, AT4G07390, AT3G09450,
SRO1, SRFR1, AT1G48010, AT5G07310, CML11, AT5G11980, AT5G62370, HUA2, MYB1, NAK, AT2G35470, AT4G16360, PAL2, G3Pp5, ANNAT8, AT1G42816, AUD1, SHD, AT1G70782, AT1G75180, CYP71A12, MYB5, AT5G35356, CcdA, RNR1,
JAZ11, PAG1, OPT8, HDA9, TRM25, AT4G05091, PRK4, AT1G33670, EXO70E1, TCP16, AT1G50780, MGDC, LAZ1, SOS3, AT5G22440, AT1G03290, AT3G53040, ERF71, AT5G42567, AT3G45220, ELM1, NUDT12, ILL6, NCED3, AT2G27770,
PDIL1-4, TUB2, AT1G70430, AT4G17900, AT2G37362, ABA1, XTH20, AT5G61300, AT5G19270, AT5G61610, GPAT8, PHV, PLDBETA2, ATSMC2, LCR8, AT5G24840, AT1G55820, AT5G53410, AT4G09500, AT4G14342, AT5G57170, AT3G08890, AT1G19620, AZI1, AUG3,
ATL5, AT4G05590, AT1G31485, AT1G17830, SCPL7, AT3G26080, AT2G39670, RABC2A, AT2G22610, AT2G03630, AT5G15390, CML37, AT2G25760, AT5G37540, REP, YUC8, AT3G20390, PDX1.2, PP2-A13, ADR1-L2, EMB2771, PLDGAMMA3, MBP1, MUB4, AT3G53075,
AT1G44125, AT1G02890, AT4G35080, AT1G62520, ICS2, RALFL11, bHLH093, AT1G54050, TRM22, AT3G29785, AT1G64180, AT5G44770, AT3G43400, SCL3, DYT1, AT3G29580, AT1G34095, AT3G43070, AT1G63870, AT4G36960, AT4G01530, PUM6, FRL2, KAB1, AT1G55040,
NAXT1, GSTF6, AT3G15040, AT3G62590, DD46, AT2G07070, PHT1;4, AT1G64260, AT1G51530, AT1G64710, THO1, WRKY13, AT2G07310, AT2G28130, AT2G43140, AT2G15590, ELIP1, AT2G47410, AT3G49960, AT3G30390, AT3G62500, AT1G05805, AT4G24860, ABCG12, AT4G22720,
AT5G02180, NAC045, AT4G15020, AT5G15180, AT3G56600, AT1G20890, EXPA1, AT1G74360, AT1G23960, ETR2, AT5G04550, MUM4, MGH3, AT1G06137, SARA1A, AT1G29480, OCT1, PUB26, AT1G06420, AT3G53630, INT3, AT1G14710, CYP710A3, ABCA8, AT5G06120,
AT2G20350, AT4G19530, AT3G09080, AT5G38710, AT2G36724, AT3G32425, IDH2, AT4G32900, AT5G40320, AT1G28240, ENODL16, AT2G34360, MEE59, CYC3B, AT1G18720, CLPS3, UGT87A2, AT5G19130, AT3G17570, AT4G28370, AT2G12890, MIR842, AT1G43630, ASHH3, OXP1,
AT5G43695, AT3G07030, AT4G14600, AT1G72250, AT1G44990, AT5G64400, GR-RBP2, AT5G42690, AOX1A, AT1G71300, FRS10, AT5G10800, KICP-02, AT5G20970, AT2G30620, AT5G40620, AT5G06740, AT3G06520, CYP704A2, AT1G64405, TFL1, SSL1, AT4G10140, LCBK1, bHLH11,
AT5G43190, AT1G75140, AO4, CPK17, AT5G58520, AT3G60897, AT3G30120, PnsB1, AT4G07480, NFD2, AT3G16020, AT2G43210, AT4G26950, PUP15, RTFL2, VIIIA, AT5G50100, AT2G25697, AT2G10440, RAPTOR1, GIF3, cPT6, RBL5, AT5G55670, AT3G61825,
AT2G19980, AT3G05670, AT3G60200, AT1G12590, BGLU31, AT1G51913, AT4G10050, AT4G27585, AT5G03900, AT4G34215, AT5G52150, CP29, EDA32, AT5G66600, SPL4, AT5G42265, AT2G10256, AT2G03430, AT3G02290, HK3, eIF4E3, IAA16, RLP55, AT1G33970, AT5G55400,
AT5G38037, CLPR4, PETE1, AT2G22940, CHR34, AT1G60010, APR3, AT5G37350, AT1G47405, AT3G24465, SLK3, AT2G14878, GTR1, CSLA14, AT1G48745, AT4G10220, AT3G23090, AT1G60580, AT4G22235, AT4G11380, AT3G47270, AT5G53780, EBP, AT1G10400, AT1G66130,
PDE331, AT3G59300, AT3G44620, AT5G41835, AT5G22730, EXPA21, AT2G22795, PLL4, ENODL5, SUVR4, AT5G37980, AT3G52260, AT4G14280, HY5, AT3G30847, AT4G21903, AT1G18382, AT1G69400, AT5G41580, BME3, AT1G66534, AT5G05840, AT2G19380, CRS1, AT5G01280,
NRT2.5, AT3G57970, GATA4, TBL13, AT4G15960, NF-YA4, DEAR3, ZWI, AT1G47389, AT5G49870, TRM18, AT4G29000, AT1G01100, AT1G25275, AT1G54550, SAMBA, AT4G12000, DOX1, AT1G16450, AT3G61827, AT4G15810, AT1G05450, AT4G28020, CBSX6, CYP71A15,
PUR5, AT1G10800, IQD29, AT4G03030, AT5G42310, AT5G52620, AT4G29950, AT5G48370, AT1G62850, AT2G16630, SFC, AT5G13380, ISU2, AT3G50020, ABIL2, FUT12, AT1G24160, NdhN, AT5G13225, AT2G25735, AT3G32465, AT1G69710, ACO3, RGTA2, AT2G04620,
AT1G70220, AT3G29760, AT1G48210, AT5G41494, HDG7, CAT5, RAN4, AT3G63290, AT5G02550, MDP40, RPL21C, AT5G23212, HTR11, AT4G17310, MYB31, BLH8, AT3G52860, ACA11, MSP2, NSL1, AT4G38940, CAB1, AT3G27240, COB, AT4G07460,
scpl39, AT2G42020, AT5G19290, TBL43, RR3, MAG2, AT1G18530, UMAMIT43-psi, PIRL4, AT4G22940, AT2G40120, AT5G44250, HB6, AT2G27060, FAF2, AT3G19100, GPX2, AT4G21310, AT5G02170, AT1G47370, AT2G24800, AT1G42525, AT2G15100, GA2OX6, ARG1,
AT5G34831, HSA32, AT1G45063, scpl41, MPK7, FRO4, AT4G30470, RR2, SWEET4, BRH1, LZF1, AT2G32415, AT5G23027, PnsB3, AT5G58000, CBP20, AT4G22770, AT4G35165, DER2.2, AT2G03980, AT5G44568, AT4G02740, AT4G34730, ERF11, AT5G46650,
AT1G15270, TIC21, ACLA-1, AT5G51560, AT5G41612, AT3G58570, AT2G02430, DPE1, YLMG1-2, CWLP, AT1G49700, TRX5, AT1G42480, AT4G33940, TPS12, AT3G32060, AT2G21220, AT5G47060, TRM30, CKX3, AT5G62440, ATB' GAMMA, AT2G01973, AT1G21090, PER4,
MIR166a, SK 11, AT5G51910, AT2G17210, AT4G11870, SNI1, AT5G51420, PFA-DSP3, M17, AT5G21110, AT5G67620, RTFL10, AT4G24160, AT1G43920, LPP2, AT5G33421, AT5G26673, AT3G02300, CYP81F4, AT3G18430, Mfl1, AT1G36970, CAMBP25, AT3G21481, IQD25,
PIN7, AT2G28390, RPF1, NUDX27, AT1G30720, GALS1, AT5G49760, EMB2261, ASL5, MYB77, ARI6, AT3G59940, TPPD, emb2386, AT2G39630, AT5G55180, MS1, AT1G07885, AT3G44516, PHO1;H1, RMF, DOGT1, ATSIK, AT2G15695, AT1G80380,
AT1G36070, MC3, ZF2, AT2G31810, AT1G44080, AT1G07190, AT4G33280, AT5G16340, ACT7, A/N-InvD, AT4G10190, AT5G62240, AT5G22315, AT5G56570, AT4G36150, HMA3, XTH21, AGD2, POD1, AT5G37010, GAPCP-1, AT3G60700, AT5G56040, AT3G18150, AT4G38340,
AT1G01450, AT4G11400, AT3G29000, AT5G52010, AT5G49920, AT1G49010, FAD8, AT4G07670, AT3G44370, AT1G48095, PERK4, UGE5, AT1G21810, AT1G55365, AT1G02600, RIC1, AT5G56100, TBL10, AT3G44870, AT3G06760, DEG7, MES9, SHP2, AT5G07490, MLS,
AT1G15420, AT1G78560, ABCA12, AT2G14247, ADS2, MAC5A, AT2G33010, AT1G02070, AT2G39500, AT3G15920, AT3G28200, AT2G14220, GC1, AT4G37550, CYP721A1, AT1G72175, PUM3, AT3G11760, EXT4, CYP71A24, AT3G28540, AT3G18180, AT1G04470, BIR1, AT1G43883,
VAG2, AGL31, ARFA1F, sks7, AT4G27090, EXP3, AT1G66800, P4H13, AT3G44190, AT1G24159, AT3G53600, DOF4.5, NIA2, AT1G78550, LSH10, AT5G48240, PSRP3/2, AT4G28790, AT2G14378, AT1G60380, AT1G30921, AT3G56277, AT3G27870, AT1G20950, AT3G50685,
AT1G11360, AT4G02465, AT1G75163, AT5G44416, CPZ, AT1G43667, AT1G44542, AT1G21660, AT5G54990, AT1G70900, AT2G42340, MUG7, AT1G70550, AT1G74620, NF-YA3, LAS, AT1G52085, AT3G62790, MGP4, DEG9, OEP16-3, UBC1, WRKY17, TBL37, AT2G11522,
AT1G30160, OVA5, TRM24, bZIP48, ABCI13, AT5G36960, PFA-DSP1, AT5G18610, SERK2, JAZ10, APT4, NMT2, AT5G35730, AT1G20657, NUDT4, AT4G34035, AT1G30910, AT2G39975, IAA20, PP2-A7, AT5G45660, UMAMIT32, AT1G49900, AT2G22690, AT3G09580,
AT1G58007, AT5G62780, CBL1, NOGC1, FRO3, AT5G01130, MIR170, AT3G25670, bZIP7, AT1G04880, AT5G04880, AT3G42725, AT3G23170, QWRF7, AT2G12470, AT5G35050, AT4G05585, AT2G46375, RALFL5, NSH3, AT1G24560, VPS54, FLA15, AT4G33390, AT2G38100,
CBL7, DML2, AT2G31130, HRD, AT5G14280, AT5G35460, AT3G45390, AT3G52110, CYP71B14, AGL42, AT3G44093, AT4G24974, AT5G45410, RPL9, AT3G60690, RL3, YUC6, ANX1, RBP47C, CIP1, AT5G42645, AT4G04972, AT2G25120, AT5G03480, AT3G25430,
AT5G12260, ERF12, PHIP1, LBD20, AT1G03280, LAF3, AT5G50010, AT5G45030, GSTF3, AT1G28590, AT3G60270, AT3G42200, AT5G01200, AT2G33707, BGLU19, AT2G42920, AT2G39430, AT5G38750, AT2G30430, AT3G26440, AT2G27660, AT2G16290, Tudor1, AT4G35070, DUF9,
WIH2, AT5G22340, AT3G16190, AT5G42050, APL4, NAC038, AT1G74150, AT5G52730, CINV2, CLE26, SGP2, CYP94B1, AT1G53210, AT5G13240, AT2G36355, MSL5, AT4G16800, CSLA11, AT2G11440, SOS4, YLS7, AT5G39785, AT4G19250, AT5G28160, AT3G27040,
CRK12, AT4G26255, RUP1, XTH33, AT1G27110, AT5G24370, AT4G39970, AT3G18310, AT3G27030, AT2G01680, AT5G17795, AT3G26700, AT3G32030, AT2G25530, AT5G04045, AT2G33796, AT3G03550, AT1G21528, ECP63, AT5G65370, PHB, AT4G20970, AT2G33000, AT1G30690, EXPB3,
AT1G62301, AT3G03610, RFNR2, AT1G11070, AT3G30170, AT1G20480, AT4G14780, AT2G42980, EDR2, AT1G47595, AT4G21820, AT5G57720, RALFL14, scpl42, AT5G62550, AT2G44820, LCR68, AT1G73430, AT2G33970, AT5G65400, AT2G44070, ACI1, BRG1, AT1G53050, AT1G21560,
AT3G56880, AT4G17100, AT1G34100, AT1G23230, AT5G10650, DWF1, LCR61, AT5G61040, AT4G01700, PUB17, AT2G44230, AT1G27008, AT5G57747, CNX3, MEE45, AT5G33000, TAF4, PRT1, AT1G19830, NF-YC7, KPL, PTR1, AT4G03650, SRF1, OVA1,
AT4G12090, PBL1, AT5G27760, DEL3, AT3G46345, AT1G79710, AT5G49210, REV1, GH9B1, AT2G24810, AT5G54200, AT1G61255, AT3G10020, AT5G57700, Cand7, AT5G11680, KRP6, AT1G06630, AT2G38823, AT5G51380, AT5G25840, HSC70-1, CYP705A9, AT3G01790, AT3G45120,
AT5G11930, HHP1, AT1G36305, AT2G05230, AT5G12410, SRS6, AT1G06840, AT4G14360, CCT1, AT1G30050, CTC1, GUN1, FRS3, AT5G48290, CGA1, AT5G13660, TL29, AT1G67855, AT1G35625, AT1G27461, RTNLB13, AT2G37900, AT1G34660, AT5G25850, PUB54,
AT3G60590, AT2G43235, AT3G49840, AT5G45580, AT1G32890, AT4G04050, ABIL3, AT5G18450, AGP18, AT1G49500, AT1G71828, AT1G14455, AT3G58730, RAD23A, CID9, AT3G31440, AT2G17940, AT1G26930, AT3G19940, AT4G00420, AT2G19790, LCR83, AT3G42970, ORG4, AT2G41170,
CYCB2;2, NAS3, AT4G12950, AT3G28420, AT3G05155, AT1G32780, RABG3c, AT5G19920, AT3G53250, SPS3F, AT2G09800, AT4G26542, AT1G13200, TT2, AT4G14920, AT5G39850, AT2G14835, AT3G11180, PLL1, AT3G42047, AT4G31080, AT1G32690, AT1G49250, AT1G66210, NDB3,
AT1G55660, AT5G28170, AT5G64680, SGR9, AT5G14850, AT4G22470, AOC4, AT2G45010, CCP1, Phox3, AT4G35730, AT5G33395, BT4, HHP2, AT4G37895, AT2G31700, AT2G06920, AT3G62860, BOU, SNG1, AT3G14431, VAMP721, VAB1, ORC4, AT5G45240,
ETFQO, SSP4, AT3G46086, AT1G43690, AT5G37290, MYB84, CYP72A8, AT1G55050, AT5G56747, AT1G12080, HB30, EIF4G, CB5-B, AT3G03776, AT4G10720, AT5G51890, ALA2, MAM1, AT5G46160, AT3G24506, AT1G72390, AT2G37990, AT1G77780, Fes1B, AT2G42990,
AT3G58980, AT5G19729, AT3G12585, WVD2, SFP2, AT5G46140, AT5G03490, AT1G65032, AT5G19750, AT1G33930, AT4G11390, AT5G03500, GLK2, AT4G31980, AT1G76700, AT5G07260, AT5G21020, AT1G61080, AT5G03590, AT2G11820, MIR156e, AT5G57480, AT3G44796, AT5G37070, AT5G58280,
AT5G31092, AT5G48140, AT4G21895, AT2G03955, AT4G37420, AT1G42700, HCS2, AT1G05290, AT1G79130, AT3G48180, AT3G21100, PARVUS, VTC4, AT1G12030, AT1G63810, AT5G27290, DAN1, RAP2.4, AT1G55750, AT1G15590, LYK2, PP2AA2, GATA5, AT5G28894, AT2G16110,
AT1G44920, AT3G27570, AT3G23530, AT3G46890, AT1G80520, DRP3B, AT5G35880, AT4G08140, RBOH F, SIP1, AGL8, AT1G10380, AT3G53980, AT2G38370, AT1G67650, HMA4, AT5G28400, CDKB2;1, AT3G42570, CIPK19, AT3G02120, AT1G10150, AGL101, LARP6a, ARLA1A,
AT2G28400, KUP10, COPT6, EDF3, AGL28, AT4G21910, VIP4, AT4G04545, AT1G13605, AT4G13495, AT3G45690, AT2G26860, ELF4-L2, AT4G34800, AT2G26730, FDM3, AT2G43720, EDM2, BGAL12, EMB2816, FBS1, AT5G37200, PG1, AT2G32645, SKP2B,
AT5G65220, GLR2.9, AT2G40116, AT1G28135, AT5G11640, KCS5, AT3G49744, LCR4, AT5G66370, AT1G65190, AT4G10201, AT3G06665, AXS2, AT5G44090, AT1G42595, AT1G79210, AT4G33170, UND, AT5G50335, XIH, AT3G04470, AT5G56560, STZ, ATCES1, AT5G45113,
CYCA1;1, RPS19, AT4G33780, PAP12, FLA1, AT2G25355, AT5G61180, AT5G59690, FCA, AT1G55260, AT5G60670, AT2G32430, AT1G77330, AT5G32450, AT2G04047, S6K2, AT5G59540, NAC063, AT1G24095, AT2G17845, PAD1, AT1G18090, SDG20, CAB3, THI2.1,
CSLA01, AT4G03150, AT2G01023, AT5G27330, CYP96A1, AT1G27660, CYCD3;3, AT1G52650, AT1G06860, AT5G50110, AT4G20000, EXPA15, AT5G35945, AT5G16200, CYP77A9, AT1G50400, AT3G60440, AT5G17590, FRB1, AT1G20320, AT1G03920, ZFP4, AT1G56385, AT5G54010, AT2G43375,
AT3G13000, AT1G30020, AT5G03250, AT3G49610, AT3G05770, AT2G40925, AT2G03250, AT2G42390, AT1G20820, AT4G05170, GA3OX1, AT1G43766, AT1G09250, AT1G62820, AT2G05753, AT3G42920, AT3G23450, AT1G51130, QRT2, AT1G12805, AT4G09880, PDS3, ECA3, AT3G47200, ERD2,
AT5G06890, RALFL24, AT3G19610, AT3G02860, AT1G62981, AT5G52840, SPL, AT5G09840, AT4G06701, ATPMEPCRC, AT2G40290, AT1G30780, AT5G28720, GEK1, sks17, AT4G04100, ICL, AT4G17410, AT2G42860, AT3G60560, AT1G04570, AT5G17390, AT2G04050, LACS4, AT1G80280,
AT3G44220, NUDT22, AT3G48760, AT5G09462, KEA4, AT2G17930, AT3G25610, NGA4, AT4G09150, SCL5, AT2G36402, CXE5, AT5G28235, AT5G44570, AT4G30310, AT5G01300, AT1G55070, XIE, ARI2, AT5G01210, AT3G09990, AT4G13760, RLP33, PTR5, AT5G56140,
AGP19, DL1D, RLP44, AT1G29660, PAD3, CRC, AT5G63040, AT5G67540, AT3G30335, AT1G31310, AT3G30852, AT1G75610, MAC3B, AT4G28330, AT5G64380, ASP3, TDP1, AT2G33090, RS31a, AT2G21040, AT4G26920, AT2G26680, iqd32, AT1G66250, AT1G22610,
AT3G11470, AT3G01760, CLC-E, AT2G42150, AT2G29820, AT2G29160, AT3G45810, AT4G24600, AT2G11220, RDR2, SHOT1, AT1G77992, AT2G24748, AT5G15480, AT3G42316, AT3G20898, CM3, AT5G45790, AT1G58060, EMB3011, AT2G28060, AT1G70000, PRMT4B, BAM2, AT4G08406,
RGP1, PIRL7, AT1G05430, MSL9, AT1G01453, PIR121, TH1, HB5, AT2G26370, AT2G06885, AT2G40450, MAPKKK19, CYP71B23, AT5G28820, AT4G32120, TRM34, AT4G08270, ZIP9, DIC2, AT4G02750, AT3G61490, AT5G13410, AT4G24880, TIP1, AT1G42450,
GulLO6, CRCK2, FAP3, AT1G48170, AT5G37490, AT3G25400, AT5G35140, CYP81D1, AT5G41460, AT4G34140, CHX12, AT2G34030, AGP9, FMO1, AT3G22945, AT2G08986, AT2G43250, AT5G24318, SHM4, VAT1, AT2G48130, SUN2, AT1G14205, AT5G15845, AT4G32700,
UCP5, AT5G12470, AT3G30835, IQD22, AT1G03515, AT1G23450, CRK42, AT2G22960, AT5G20110, DEG10, SKdZeta, AT1G56230, AT1G36730, AT1G62050, MIR168a, AT1G70985, MPK5, AIL5, XDH1, AT3G46340, AT5G25750, SHA, AGP3, TIP, AT4G18340,
AT5G15910, EMB3127, AT4G33070, AT2G05530, AT5G56830, AT3G53840, SUS1, AT1G28400, AT3G42798, AT1G73930, AT5G65100, AT5G42940, AT2G23900, AT4G26795, AT1G71900, AT1G44970, FUT6, ARK3, ORP1B, TPPG, MEE15, HTA9, HCF153, AT2G35900, AT1G21738,
AT2G34190, AT2G18090, PDIL5-3, PRF5, KAN2, AT5G06700, BHLH32, AT4G24200, IAA5, AT2G21440, AT5G38520, AT5G39390, ATK2, GTR2, AT2G25910, CYP83B1, AT2G42520, UBP17, AT1G69350, AT3G43670, PUB22, CDA1, AT5G02690, KCO5, AT2G18900,
AT5G66390, TET8, AT5G32875, AT5G57345, EXPA13, AT1G61960, PANK2, ALDH3H1, AT4G38890, AT1G29220, CYP705A28, AT3G27325, RLP56, AT4G13320, AT2G32350, TAT3, AT2G43890, AT3G24760, AT2G24650, AT5G28996, AT3G11950, AT3G46616, DIC3, AT1G76920, AT1G43590,
TPX2, AT4G17140, UGT84B2, AT3G03320, AT2G22760, AT4G17280, AT2G12970, AT1G49730, WRKY55, AT2G04940, AT2G07090, AOX1C, AT4G20030, AT5G44080, AT2G29430, AT1G57590, AZG2, AT1G53040, AT2G40250, ABCB1, PA2, AT1G28630, UPS4, AT2G40770, EXL4,
Cand3, AT2G21380, ICME-LIKE1, RBK1, LON4, ELF4-L1, SETH5, PPCK1, AT2G47370, AT5G41190, LRP1, RGA1, AT3G53910, AT1G69250, CYP78A9, SPL11, NIT4, AT1G47497, AT3G48195, ORP3B, UMAMIT35, AT5G28237, AT5G57181, AT1G20470, AT3G01325,
AT2G37030, AT5G03220, AT1G45110, MFDX1, AT3G43583, EXPA25, AT3G04930, AT5G24750, AT1G73980, AT3G44970, IRX14, FUM1, AT1G49850, GMI1, HTB2, AT2G45360, AT5G38820, CW7, AT3G19330, AT1G75490, PFS2, AT3G59455, AT3G42660, AT5G57535, AT1G52050,
AT2G43580, AT5G03710, UMAMIT47, AT1G21000, AT1G53350, EXPA9, Hsp70b, AT2G45460, TIP2, BAM3, AT3G29260, AT2G44930, EBS5, 4CL3, XGD1, AT4G38020, AT3G50590, AT1G55590, AT5MAT, RGP2, AT5G40860, AT3G56870, MBD02, AT4G10470, AT5G10150,
UGT84A1, AT2G23790, AT1G72660, AT2G18860, PRT6, AT5G35480, APK2B, AT3G44955, AT1G77940, AT1G62975, BAP2, BASL, AT1G78310, AT5G43870, AT1G11480, AT3G26580, JAZ6, AT1G51860, AT5G67130, AT3G16230, CYP71A28, HB22, U11/U12-31K, AT2G41960, AT5G17410
